cGMP-inhibited cyclic-nucleotide phosphodiesterase activity (GO:0004119)
Mus musculus, miEAA, GO Annotations indirect mature

microRNAs (1):
- mmu-miR-760-5p
